Organism: Homo sapiens
Source: Harmonizome dataset GeneRIF Biological Term Annotations
Set type: biological term
Association: gene-biological term associations from literature-supported statements describing functions of genes
Measurement: association by literature curation

Genes (33):
ADM AKR1C3 APP AR CXCL8 CYP19A1 EGFR ELAVL1 ERBB2 ESR1 ETV1 FKBP4 FOXA1 GATA3 KISS1 KMT5B MKI67 MYC NCOA1 NCOA2 NR3C1 PPARG PRKCB PTGES3 RPS6KA5
SLC16A2 SLCO1B3 TADA3 TERT TP53 URI1 UXT ZFP36L1

Gene set: hormonedependent
